# DOCONEXENT

Organism: Homo sapiens
Source: Probes & Drugs

Targets (17):
- RXRG (retinoid X receptor gamma): activator
- KCNK10 (potassium two pore domain channel subfamily K member 10): activator
- MYC (MYC proto-oncogene, bHLH transcription factor): inhibitor
- FFAR1 (free fatty acid receptor 1): agonist; biochemical pActivity 5.7; cellular pActivity 4.44
- ALDH1A1 (aldehyde dehydrogenase 1 family member A1): biochemical pActivity 4.53
- PTGS1 (prostaglandin-endoperoxide synthase 1): inhibitor; biochemical pActivity 4.82
- SREBF1 (sterol regulatory element binding transcription factor 1): inhibitor
- PPARA (peroxisome proliferator activated receptor alpha): activator
- MAPT (microtubule associated protein tau): biochemical pActivity 4.8
- OXER1 (oxoeicosanoid receptor 1): biochemical pActivity 5.7
- PPARG (peroxisome proliferator activated receptor gamma): biochemical pActivity 5.32
- PTGS2 (prostaglandin-endoperoxide synthase 2): inhibitor; biochemical pActivity 5.01
- CYP19A1 (cytochrome P450 family 19 subfamily A member 1): biochemical pActivity 4.48
- TRPA1 (transient receptor potential cation channel subfamily A member 1): activator; biochemical pActivity 4.4
- RXRA (retinoid X receptor alpha): biochemical pActivity 5.32
- RXRB (retinoid X receptor beta): activator
- FFP: biochemical pActivity 4.1
